Set: YLH47
Species: Saccharomyces cerevisiae
Database: YeastEnrichr library PPI Hubs BioGRID 2018
Set type: interaction partners of the named gene

Genes (59):
RSM23, MDM38, MRP51, MRPL36, MRPS35, VAR1, PUF2, MRP21, NAM9, RSM24, CCR4, IMG2, MRPL17, MRPL51, SBA1, MRPS28, YML6, MRPL15, MRP49, MRP2, COR1, MRP20, BFR1, MRPS16, MPT5,
RSM10, PUF3, MRPS17, MRPL35, RSM27, SSC1, MRPS5, MRPS9, CMR1, MRPL10, MRPS18, MRPL9, MRPL1, MRPL28, MRPL49, DHH1, MRPL8, MRPL20, RSP5, MRPL4, RSM18, MRP4, MRPL11, MRPL25, COX20,
PET123, MRPL3, MRP17, MRPL24, MRPL13, MRPS8, RSM22, SBP1, IMG1
